Organism: Homo sapiens
Source: Enrichr library ARCHS4 TFs Coexp
Set type: genes whose expression correlates most with the named gene across public RNA-seq samples
Resource: http://amp.pharm.mssm.edu/archs4

Genes (299):
ABCA7 ABHD17A AC093162.5 ACAP1 ADCY7 ADGRE5 AKNA AL034550.1 ANKRD44 ANTXRLP1 APBB1IP ARHGAP25 ARHGAP27 ARHGAP30 ARHGAP4 ARHGAP45 ARHGAP9 ARHGEF1 ARHGEF18 ARID1A ARRB2 ATM ATP2A3 ATP8B2 ATXN7
BCL11B BCL9L BTG1 BTN3A1 BTN3A3 C11orf21 CACNA1I CAMK4 CARD11 CARMIL2 CASP8 CCDC69 CCDC88B CCDC88C CCND3 CCR12P CCR9 CD1B CD1E CD247 CD28 CD37 CD3E CD4 CD48
CD5 CD6 CD7 CDC25B CDC42SE1 CHD3 CHMP7 CORO1A CORO7 CRTC3 CSK CTB-133G6.1 CTD-2207O23.3 CTDSP1 CUL9 CXCR5 CYBC1 CYLD CYTH1 CYTH4 CYTIP DDX17 DEF6 DENND1C DENND2D
DENND4B DGKA DGKZ DNAH1 DOCK10 DOCK2 DOCK8 DPEP2 E2F3P1 EEIG1 EML3 ETS1 EVI2B EVL FAM53B FAM78A FBRS FCMR FGD3 FLI1 FLT3LG FMNL1 FNBP1 FYB1 FYN
GIMAP1 GIMAP1-GIMAP5 GIMAP4 GIMAP5 GIMAP6 GIMAP8 GMIP GPR174 GPRIN3 GPSM3 GRAP GRAPL GRK2 GRK6 GVINP1 GZMM HCLS1 HDAC4 HDAC7 HECA HIVEP2 HLA-A HLA-B HLA-E ICAM3
IKZF1 IKZF3 IL10RA IL16 IL17RA IL27RA IL2RB IL7R INPP4A INPP5D IRF1 ITGA4 ITGAL ITGB2 ITK ITPKB JADE2 JAK3 JUNB KAT6A KCNA3 KDM2A KLF13 KLF2 KMT2D
KRT72 KRT73 LAT LBH LCK LCP1 LCP2 LDLRAP1 LENG8 LFNG LIMD2 LRCH4 LSP1 MAP3K3 MBNL1 MLLT6 MOB3A MYO1F MYO1G NBEAL2 NCKAP1L NFATC1 NLRC3 NLRC5 NLRP1
NOP53 NOTCH1 NUP210 OGT OXNAD1 P2RY8 PACS1 PARVG PASK PBXIP1 PDCD1 PGGHG PIK3CD PIK3IP1 PIK3R5 PITPNM1 PITPNM2 PLCB2 PLCG1 PPM1M PPP6R1 PRKCH PRKD2 PRR12 PSD4
PSTPIP1 PTK2B PTPN6 PTPRC R3HDM4 RAB43 RAC2 RASA3 RASAL3 RASGRP1 RASGRP2 RASSF5 RBL2 RCAN3 RCSD1 RGS14 RIN3 RIPOR2 RNF166 RNF44 RNPEPL1 RP11-1094M14.8 RP11-564A8.8 RP11-686D22.10 RUNX3
S1PR4 SAMHD1 SAP25 SASH3 SELPLG SEMA4D SEPTIN1 SEPTIN6 SEPTIN9 SETD1B SF1 SFI1 SH2D1A SH3BP1 SH3TC1 SIGIRR SIPA1 SLC7A6 SLFN5 SMAP2 SNX20 SPATA13 SPOCK2 SRRM2 SSH2
STARD5 STAT5B STAT6 STK10 STK38 STK4 SUN2 SYTL1 TAGAP TBC1D10C TC2N TECPR1 TGFB1 THEMIS TLE5 TMC6 TMC8 TMEM63A TNFAIP3 TNFRSF14 TRABD TRABD2A TRAF3IP3 TRANK1 TRAPPC10
TRAV13-2 TRAV20 TRAV23DV6 TRAV9-2 TRBC1 TRBC2 TRBV24-1 TRBV3-1 TRBV5-4 TRBV6-6 TUBGCP6 TXNIP TYK2 UBASH3A USP20 VAV1 VSIR WAS WIPF1 XPO6 ZAP70 ZNF276 ZNF831 ZZEF1

Gene list: TCF7 human tf ARCHS4 coexpression
